Organism: Mus musculus
Source: miEAA, miRBase Seed family mature

microRNAs (1):
mmu-miR-5119

microRNA set: AUCUCAU
